Organism: Mus musculus
Source: miEAA, miRTarBase mature

microRNAs (1):
mmu-miR-1930-5p

microRNA set: 9430038I01Rik
